AKT1 (AKT serine/threonine kinase 1) (part 1 of 2)
Homo sapiens, KEA3, prePPI library

Content: binding partners predicted by PrePPI

Interacting proteins (3963):
SPRED2, OPN1MW, ABCD1, SOD1, KLHL21, RXFP2, KCNA2, TBC1D25, WDR6, NRAS, IRF8, EIF4E1B, LDHB, TRAF4, GAPDH, PRMT1, LAMB3, TAF1, HOMER3, UST, NPC1, CRIPTO, GALR3, TRIM8, H2BC21,
PRKCZ, G3BP2, FGF14, CUL1, CASP10, GBA2, CHMP1A, MAP4K1, LGI4, ADAM10, EIF2AK3, TRIM9, SH3KBP1, UGT1A1, ATP6V0D1, HCFC1, CSNK1G1, AMOT, BLK, MMP2, PPT1, CILK1, HOXD4, GPX1, ZBTB16,
GPR68, PDE6C, GJA10, DNAI2, GSTZ1, TRMT6, SHROOM3, NXF2, CCNK, RNF5, BAG4, CXXC5, NDN, GMDS, HEPACAM, ITGB1BP1, NOL3, GPS2, MAP2K2, NUP62, RBL2, NANOS1, MYH9, HSPB7, TRIM16,
PSD4, MAP3K7, JPH1, TOLLIP, GUCY2F, UCP2, NCOA5, SLC25A12, PIAS1, SCN3A, RRAD, MDM4, NUP85, F7, TDRD7, TRIM28, IL12A, PPP1R12A, ANK2, CCKAR, CDK6, SIPA1L1, GRK5, BCL10, PPP1CB,
SBNO2, CDH5, PPP3R1, CDK18, ZIC1, POLE, ELAVL1, SORT1, ORAI1, FEM1C, LRP8, TRPM1, FOXS1, EGLN2, PRKY, PSMD1, CRX, RFWD3, AGAP11, MAMDC2, ADRA1A, CITED2, TBC1D22B, WDR33, XRCC1,
PYGM, BAHD1, PSMA1, PRSS21, CDC42BPB, ESPN, NPAS1, PRKAB2, HEXIM1, IGFBP4, SCN8A, ASB15, AP3D1, DCAF13, UQCRH, PSMD5, KCND2, PLA2G1B, UBR1, PC, HMGB1, CHST12, ZNF384, CASKIN2, HOXD13,
JUNB, ATG101, RPS6KL1, EMX1, SDF4, TRAF6, CDKL3, METTL1, PDE1B, PDC, MTA2, PEBP4, KALRN, PLXNA2, TRPV2, MAP3K10, OSBP2, EXOC8, SNCA, NHERF1, PSEN1, CTCF, XYLT2, FYN, SPAG4,
AKR1A1, GPR132, SMAD1, SMARCA4, SPTA1, AADAC, GDF2, SLK, GRAP, FGD4, NR2F6, CSE1L, BCCIP, NDE1, BARD1, GRIA1, CREB1, ABRA, KCTD3, CRCP, TUBB1, EPHA7, MIA3, PLP1, ACO2,
BRAF, ATG7, BRSK2, SMARCC1, COLGALT2, SOX15, PPP1R9B, MDH1, AGAP5, CNN2, DRD1, MECP2, SRP9, WDR11, COL4A1, PRRX1, FAS, SEC61B, SIX5, FOXF1, CDK1, LPIN2, PTBP3, SCAP, UBXN1,
EIF2AK4, RALA, DCLK3, CDKL2, ACVR2A, PTPRE, H2BC10, ADCY6, STIM1, NDRG4, TGM3, WSB2, MAPK12, ACSL6, CSF2, SENP6, TAF3, LIPG, NABP1, FGFR3, TRIM23, MXI1, APOC3, POMT2, CAMK1D,
PLCXD3, UIMC1, TPT1, NAGPA, TP53RK, ILK, INSRR, H2BC9, DAP, SH3GL2, LRRK2, HRH3, VIM, IP6K2, DENND5A, ACADS, FBXW7, KLF1, TUBB4B, MYO1E, CBLB, MAZ, DNAJA4, PEX13, IRX5,
GRIN1, PIK3C2A, PSKH1, CREBBP, FNBP1L, APOA4, BAX, FZD3, RLIM, AKAP3, GRIN2A, VLDLR, SH2D3C, NPR2, KANK1, NDUFV2, ACVR1B, KRT27, BCAR1, HSF4, MAPKAPK5, ZEB1, XIAP, APBB2, SFN,
SOX1, PAFAH1B1, AP3S1, SRRT, KCNAB2, GYG2, GRK3, DYRK4, DYRK2, RHEBL1, TRAF1, CAMK2A, ALX4, GCM2, PTPRG, RAD23A, PIAS3, LPIN3, RHOB, MIER1, TAOK1, COMT, PDGFA, TSHR, SIPA1,
PTCRA, NEDD4L, EIF5A, VSX1, IPO5, PLK2, DHH, CHEK2, DNAJC2, FOXA1, KAZN, PTPN1, VAX1, SATB2, PTPN23, SIPA1L3, ARHGEF28, TBC1D22A, UFD1, ZDHHC15, GATA2, PLEKHO1, ACTA2, F3, MS4A2,
PTPN11, BTRC, RAB1B, EDC3, RAP1GAP, TSPYL2, CILP, HSF1, CUL4A, NEK8, BGN, UBR2, PAK3, SEMA4F, NAB2, HSPA1L, ATP8B1, KCNK5, FXN, SHROOM2, F10, PIK3C2B, KLK8, MSX2, SPINK5,
MT-CO2, RPS6KA2, MAP2K3, OGDH, SSH1, UBE3C, MGAM, OTUD7B, BTD, MAPK6, OGT, RNF4, LMNB2, ESRRA, ANKRD50, CHRNA3, IKBKG, IGSF8, SLC37A1, FAM50A, BCS1L, CADM1, ADIPOQ, IL9R, HNRNPA2B1,
PTP4A1, TLR6, SLC16A3, GCK, THAP7, ZFP36L2, ARAP3, TRPV5, MBP, SIK3, PPP3CA, IL1RAPL1, ADORA2A, MORC3, SHARPIN, RND3, PDK4, HCAR2, ERBB4, COG7, RHOT2, PTK7, NGFR, CCNC, MRPL23,
TUB, STUB1, GTPBP4, ANKRD52, PTPRC, CLTC, FABP4, RAF1, PPP2R1A, PLCB4, PRKD2, SCN2B, CNPPD1, CNKSR1, GNA11, ST8SIA1, SYDE1, E2F1, NSDHL, GSK3A, BNIP3, RNF168, PPP1R27, FARP1, EIF3G,
MOV10, GATA3, CDC42EP5, ITGA5, CHRM5, ISLR2, TAB2, DAP3, LATS2, CER1, VCL, LHX9, HINFP, NKX1-1, WNT5B, GAPVD1, GRK7, CCNT1, SLC17A5, FES, SRD5A1, ADH7, OSBPL11, GUCY2D, SNX27,
ADCY7, VCAN, RGS3, IRAK4, TNK2, PARD3, POT1, CXCL10, HOXC6, SLC9A3, MICA, CHRFAM7A, PTPRK, MID1, CCL21, NCF1, SLC45A1, PDK3, CSNK1A1L, SMPD1, PGAM5, SOCS3, RBM3, MAPRE3, RP1,
MAPK15, EIF1AD, STK4, UQCRFS1, FRS3, ANKRD11, PKMYT1, MDFI, EPB41L5, ENO1, PDE4C, DTX3L, FOXQ1, PAK2, ETFDH, ABCG8, CNTN4, RPH3AL, VAV3, AP2A2, ABCA7, ADGRB1, ATXN7, ENO2, SSH2,
ISL2, ROCK1, SEC61A1, BCKDHA, SNX17, PLAT, RCC1, AKAP1, AP1B1, AXL, COPB2, SETDB1, AP2A1, CDK17, PTPRA, TRIM25, PCSK6, STAMBP, CCL26, HSPB1, NECTIN1, TXNIP, HBEGF, SGK3, SRR,
ROBO4, SIX1, MSX1, MC1R, FOS, AGTR2, TNPO1, SUCLG1, PMM1, PAK6, ST14, ATP6V0A1, HOXB1, NCBP2, IDO1, CDA, ANKRD7, PTBP2, TFAM, PLIN2, CDKL5, PRDM16, IRF2BP2, PABPC1, KRT32,
PIM1, PIF1, SETD2, ULK3, KPNA4, PPP2R5C, GPAM, LIMK2, PPP1R2B, RAB25, SPTBN2, FGF12, CABIN1, CIRBP, KRT17, USP15, NEK9, MOGS, NLRP9, TENT4A, BUB1, PRG2, OXT, SRCIN1, EPHA1,
TRIB1, EPHA2, TBX5, EIF4H, NUMB, BMP2, NBEAL2, MAP3K2, MEN1, PGD, PRMT7, PYM1, NKX2-3, EVPL, MYH2, GNA15, NPY1R, CRKL, ASPHD1, TNNI3K, WRAP73, TMEM161A, EIF4A2, ING5, BMP7,
TRIM35, TTC3, SYTL4, MAP3K13, SPEG, CSNK1G2, BUB1B, SHH, DDR2, SLCO2A1, RPS6KB1, PHACTR3, RXRA, MYLK2, DDX19B, CAPRIN2, PPP1CC, TOR1A, UNC45A, MYRF, A4GALT, TCOF1, PRKAA1, RELA, HIF1A,
NBN, PTK2, POLDIP3, NFKB1, DCAF11, NPC2, ROR1, EIF5, ARID1A, TSC1, RGS2, SUMO1, WNK1, HIPK3, TUFM, GFI1, DEAF1, TOP2B, INPP5J, NF2, GNAT2, TBC1D1, JADE1, PDPR, LRRC47,
GLI2, CPB2, MATK, OPN4, PI4KB, EXT2, PTPRN, LDHA, THOC6, HNRNPU, OSGIN2, RNPS1, PDIA3, GSK3B, RAB14, NME5, GLUD1, LYST, RAD18, NEUROD4, ATG16L1, FST, ARF6, SLC27A4, HEXIM2,
RAB23, JPH3, PFKL, RHOQ, GCH1, TXNDC8, HS2ST1, CCNB1, HOXA5, RPS6KC1, SEC13, ADAP2, LTBR, TGFB3, AEN, CORO1C, ARHGAP35, FGFR2, PDE6B, PSMD8, CLK2, ABHD4, ACOT8, EPN1, UPF1,
TDO2, PLSCR4, FCER2, CLN3, UNC119, HAND2, SERTAD3, ITCH, FGFRL1, YWHAE, ANAPC2, PROP1, MTX2, PLD4, DDB1, PLA2G4D, RBPJ, MED1, AGR3, CDC25A, POU4F3, GSPT1, H1-7, TERF1, CORO1A,
CCND3, ACTG1, CCNE1, TRIM46, SAE1, TBC1D17, EHD1, COQ8A, PSMD4, NRAP, GNE, GORASP1, EPM2A, PLCD3, CDKN2A, LHX1, MECR, ACTN4, USP8, FSHB, FGR, ARX, ANKRD6, APOM, DDOST,
RPS6KA6, PRPF19, ZYX, DYNC1H1, SH3BP4, MST1R, MCC, ENO3, IL33R, RSF1, RALBP1, KATNB1, IKBKB, USF2, STARD3, DYRK3, EIF3H, PEX14, CHST7, AMFR, PRKN, EEF1A2, STK32A, ZMIZ1, SNUPN,
DKK3, RBM10, ERCC8, TAFAZZIN, PIK3R4, TBC1D4, ESR2, USP39, TBC1D16, STXBP1, SPOCK3, INTS1, WWC1, WWP1, BCKDK, FER, RDX, CDK11A, DLC1, CDK11B, PSMD11, CACNA1G, MADCAM1, CDK5RAP1, PRKG1,
DEPTOR, DNMT3A, ZSCAN2, TRIM27, KCNC1, SNRK, APLP1, STAC, RHOBTB2, PSMB7, RACGAP1, SLC2A8, HRH1, BMPR1B, RPS6KB2, STK3, SLC10A3, PCTP, TBL3, SUMO2, IL1B, SLC8B1, PPIP5K2, BRCA1, MSR1,
TAF4, CEBPA, NR5A1, TRPC4AP, ILKAP, RASD2, NPR1, LTB4R, INHBB, PTPN3, MAP3K8, TCF7L2, MKNK1, CDK7, PRSS2, PLCH2, STMN3, RBBP6, STAM2, SERP1, RAD51, GLRX2, GLRA1, P2RY2, IGFBPL1,
TGIF2, LIMA1, ANTXR1, PDHX, TH, NDFIP1, CCR4, RORA, HIPK4, BARX2, ACADL, DUSP2, CAT, DNAJC1, NRIP1, PA2G4, PTPRQ, TBC1D10B, DERL3, FFAR1, ZNF675, STK31, PPP1R2, PAN2, PLA2G4F,
SYMPK, MYBBP1A, CC2D1B, PPL, CX3CL1, CDKN2D, NDUFS4, TAF9B, CHP1, BRAT1, B4GALT1, PREB, PTPRM, MDC1, TESK1, CDK4, NECAP2, LAMA5, PCBP2, OCRL, LAX1, GFI1B, CD320, ACVR2B, ABHD2,
DOC2A, TLX3, BID, RERG, FYB1, ACVR1C, TBC1D2, MYRIP, YBX3, ZAN, AMDHD2, RGS19, RPL7, FOXL2, BOC, PSAP, LY6E, RNF25, RNF31, PAX1, VARS1, ITGB8, PARD6B, CHD8, LTB4R2,
EIF5B, TNIK, PDE3A, LHX4, PLCG1, HOXD1, CRAT, UBE2R2, ITGA6, NPY, CSNK1G3, SLC16A1, HOXB6, ETV5, CTBP1, METTL17, CLPB, WAS, NOTCH4, KCNA6, CCL2, NR3C1, ITIH2, AP3B2, SLC16A5,
VWC2, PTPN18, WASF2, HSD11B2, SDHAF2, STRADA, MAP3K11, SKIL, WWP2, CRYAB, RSL1D1, RBM14, CELSR1, EIF4A3, CHERP, GADD45G, PRDM4, MAP3K21, PRMT5, LAYN, KCNA3, HMGXB4, MAP2K7, NCOR1, APOH,
HMGB2, CSNK1A1, SOX14, PLA2G15, PRKAR1B, GTF2H1, DAB1, MICU1, UVRAG, ABCC5, P4HA1, PLSCR3, NPAT, SLC22A5, HACD3, NETO1, DHX9, NCLN, PEAK1, RAC2, TINF2, NEXN, EIF2S1, EIF4EBP2, CRYAA,
TMX1, QARS1, KDR, MAVS, FSD2, RUNX1, PDPK1, PDK1, NDST1, DICER1, BMP6, SMAP2, RGCC, MPZL1, SMG7, VCP, BIRC5, RPS6KA5, PPIL2, RUNX3, WNK3, PIM3, GAS2L1, PRKACA, OSR2,
ADCY2, TRIB3, CPTP, MUSK, SNX9, SSRP1, CASK, BCR, TNFRSF4, SH3GL1, PITPNM1, NQO1, MPP1, TTC8, CCL16, USP7, LRP10, PROKR1, LIMK1, GRB2, CHRND, CXCL13, NDUFAF3, RIN3, EIF4EBP1,
COL7A1, ARHGEF18, YWHAB, ATP2A1, ATN1, NELL2, ANP32B, ATRIP, VASP, HES7, DVL1, RELN, CTSB, HSP90AA2P, NR2E3, BIN1, GAS2L2, XAB2, GRN, SPIN4, PDP1, TBCK, CAMTA1, PIAS4, ANKRD13B,
COMMD1, HMX2, AGL, UNC5A, FPGS, TIAM1, MYCBP2, RPE, ATP1B4, TJP1, NME2, SIGIRR, SYVN1, DGKZ, SCYL2, FUT2, WDFY2, ANKRD34B, ACSL5, PSME1, IL10RB, EPHB6, GRSF1, KIF23, TRPA1,
MTX3, UGDH, ARID5B, PTX3, SKP2, RAE1, ASAP3, GSN, ASF1B, CHST14, CACNB4, WNT2, PSMB1, ARF1, ASAP2, RNF220, ACOX1, RBM19, DAXX, CUL4B, LTBP4, SCNN1B, PAFAH1B2, ACAP1, FHL1,
MC4R, CDX4, VPS39, ETNK2, GHSR, MNAT1, DBNL, DCAF5, ANAPC10, GRB14, SYNJ1, CCNG1, PAFAH1B3, ACACB, PES1, KRT16, GRIK2, MAFF, F2RL3, ANK1, GMIP, MAN2B1, PLEK, DUSP9, ADAM9,
JPH2, PDX1, BFAR, HLX, NASP, CC2D1A, NOSTRIN, SLIT3, CDH13, TSSK4, RPL3, SPRED1, B3GALT6, TBL1XR1, BTBD10, SEC31A, HOXA3, WDR48, MYLK3, DISC1, MXD1, HECTD3, ZMYND8, KISS1R, FGF16,
SMAP1, NRG1, BCL2L11, PHLPP2, OGA, HTATSF1, VDAC1, PLXNB1, STYK1, SPON2, CLOCK, GGA3, SYT7, STX10, HRG, TTPA, CBL, ACTR3, ASPG, FZR1, CNOT9, CDK5R2, NFKBIZ, TTL, HDAC4,
ATP6V0A2, FLT4, MAPKAP1, ECHS1, AAMP, BBS1, SGSM1, MAP4K2, TNFSF14, EPAS1, WT1, PLA2G10, KITLG, LMO4, EEF2K, PRKAG1, UGT1A9, MAP1S, LTBP3, CXCL3, ZFP36, ANK3, GCN1, NOTCH2, RECK,
AKTIP, SMC1A, MFN2, YY1, SBK1, TGFB1, USP40, KAT2B, SRF, PIK3CD, OTX1, HGS, RFXANK, EPOR, RASL10B, RIN2, ASCL1, MOXD1, HERC5, DMTN, APOB, ATXN1, CFLAR, HADHB, SLC4A11,
STK26, PRKACG, NPHP1, HCRT, PLEKHA7, XPO1, RBFOX2, EDNRA, MBTPS1, ODF2, RAB22A, RFFL, MTHFD1, PRKAB1, AHR, DUSP4, DNAJA3, PSMB6, WASL, EGF, HAND1, PPP1R1A, PSMC3, PSMC5, PDHB,
CABLES2, TNRC6A, TNFAIP3, STAT3, SND1, RRAS, GPAA1, CSDE1, CTNNB1, NTN4, RIOK2, EPO, TSPAN17, SIAH2, VPS4A, GDA, RASSF1, DCX, FOXO3, STK32B, HCK, SPTBN1, CCNA1, DDX25, TEC,
CDK10, MEX3B, CNTN2, THTPA, P2RX1, NEK7, NDUFV1, ANKRD49, SAMD9, CNR2, ARAF, CHRNB2, FAF1, CHAF1B, NUSAP1, ARFIP1, ANKK1, TRH, ZP2, ZDHHC17, INHBA, SPRED3, TGFBR3, ERCC4, TBC1D14,
PYCARD, PIP5K1C, ANP32A, WNT10B, CCL1, CDC6, APOC2, PLD1, ADRB1, DDB2, MAP2K6, NFKBIL1, SERTAD4, PKDCC, EPB42, NCS1, SEMA5A, SGK1, COLGALT1, C1QTNF2, SMG1, ANXA2, KLK14, HMX3, RTKN,
PML, FUCA2, PRDX6, HSPB3, UBE4B, NET1, ZC3H3, LYN, AP2B1, SGSM3, TBC1D24, TAF8, SDHB, OS9, ARHGEF11, TDRD6, USP4, VEGFC, PTPRZ1, GM2A, LIPC, TPM4, PHKG2, EFNA2, TPM2,
SLC4A8, SLC25A1, SAMD8, ENAH, ABCA1, NEK4, OSBPL1A, UNC13B, PTBP1, MAD2L1, ITSN1, PDGFC, IKBKE, ELL, TRIP13, SCRIB, NMI, NUTF2, NCOA6, ANKRD55, STARD4, PPP1CA, MLYCD, PROX1, KLK6,
SH2D3A, SCN4B, STAM, ROR2, CLASP1, RABIF, SPHK1, RYR2, LRP1, USP47, CCL18, DUSP6, PPP1R3D, DNAJB2, CDC27, DAPK2, USP44, AGO2, GLA, DCAF4, HOXC13, FN1, RAB11B, VRK3, CAPZB,
TSSK2, RIPK4, PTK2B, EDAR, GFAP, CAMK2B, FADD, CXCL12, MAT2B, LATS1, CCND2, G6PC2, DOC2B, CSK, CLU, LDB1, FRS2, COPB1, HIBADH, SH3RF1, KATNA1, CSGALNACT2, OR1D2, PKN3, IMPDH1,
CAMK1G, CAPN1, CYP1A1, PRKCH, CAP1, UCN, HSPA9, PEX10, SMO, NIPBL, WDR20, ID4, NKIRAS2, STK32C, HSP90AB1, MLLT1, PTPRR, PLPP3, ATP11A, MAP4K5, STK40, H2BC17, TCL1A, MED12, NEK11,
LINGO1, ARPP19, MINK1, MAP3K12, PDLIM7, AGPAT2, ERCC2, POLR3C, MB, GOSR2, KCTD10, BAZ2A, MAD2L2, CIDEA, TEAD4, BRD2, MAP2K1, VRK2, REPS1, STX5, IFT88, PHKA2, MAPK14, AKT2, PXDN,
DLX2, ABCA4, CD6, MELK, PLCD4, ZGPAT, ATR, VASH1, GCLC, RAB2A, BUD13, NUCLEOLIN, G6PC3, FGF10, PAPPA2, MAPK13, BMP4, CDT1, TLR9, DUSP7, DEDD2, ERLEC1, PAFAH2, TERF2IP, MYO3A,
SYK, HNF1B, GALNT1, IFNG, CNTNAP2, OPN3, PRKAR2A, AAAS, CXCR4, NRL, TUBB2B, BIRC2, MIB2, SART1, PMS2, AKT1S1, SF3B3, RB1CC1, RDH10, NRDC, EPHB4, BDKRB1, PKN2, ETNK1, DEDD,
TXK, PI4KAP2, PLK5, TNFSF11, TTBK2, EYA3, ICMT, CD38, STRADB, NDRG3, APBB1, GLTP, PDGFRA, KCNA5, CBLC, ALS2, STK17A, MAPK9, KAT2A, BRD4, RNF10, CASP6, DPYSL2, PPARG, CAB39L,
EYA2, ROS1, MAPK8IP2, TARS1, AEBP1, ATP6V0B, CABLES1, STAT5B, NECTIN2, TONSL, KSR2, GNMT, LSR, MRC2, DMPK, DALRD3, SNX1, LANCL2, COBL, ANKRD34A, PDE5A, ADM, PHLPP1, EDARADD, PSMD6,
TRIM72, CAD, B4GALT7, UBE2B, EIF2S2, CACNA2D1, CKS2, H2BC12, CBX8, FOXA2, BCL6, NUDC, TRIP12, AHNAK, MED15, RUFY3, KRT25, KAT5, CELF1, TERF2, COL1A1, ONECUT1, TCF3, TRADD, KPNA3,
APOA2, UBQLN1, ADRA2A, STAU1, PTPRF, PGGT1B, ACTB, DSCAM, PLA2G12A, GNAI2, GRIN3A, EPHB2, ACOX3, USP49, TESK2, SNAP91, ATP1B1, CFL1, DYRK1B, PTPRJ, NFKBID, DAG1, LCP1, TNFAIP1, UBE2I,
GPT, DLX5, PPARGC1A, SLC25A20, GJA1, TNFSF13B, ADAM17, CAPN2, SPATA20, RAD50, EVI5L, TRHDE, CTDNEP1, TSSK1B, MRPL58, VKORC1, MSI1, IL6, GRIN3B, ANKZF1, MAP2K5, KRT13, YBX2, SPI1, FGF5,
ACVRL1, TAP2, JAG2, TCIRG1, MSTN, MFGE8, DECR1, PDIK1L, ACIN1, DCBLD2, CD93, ITPR1, FGD5, GALNT5, ELMO1, TTBK1, RGS14, LTBP2, TBC1D5, LHX5, CAMKK2, GRB10, ULK2, CACNA2D2, MLEC,
TIMM17B, NHEJ1, CERK, DDX23, PPP1R3C, ALKBH5, ARRB2, DERL1, SOST, CDC34, POFUT2, ZC3H8, POU2F3, SRMS, SH3RF3, CASP7, SCARF1, ASAP1, SUMO3, DAPK1, HIPK1, MPZL3, ANKRD40, WDR5, PMM2,
PPM1A, TFEB, NEDD9, CTNNA1, SLC8A3, PARN, TOMM34, CSTB, PTP4A3, NSMCE3, PACSIN3, TECR, FLT3, RIOK3, RAC3, GRK1, ZNF148, PKM, HMG20B, EZR, SLC35B4, CCL24, SPTAN1, GLIS3, PIK3CG,
MAP3K5, IL2RB, NANS, PTGES3, TRAF2, FOXJ2, CIT, ANLN, IL6ST, UBP1, ADD1, IGFBP6, DDX39A, FARSA, PPP1R2P1, VCPIP1, MGAT4B, CAMKV, CSF2RB, NANP, RNASEH1, EIF4E, ALDOB, GRK6, ADNP,
KLF2, HADHA, ZAP70, AP4M1, VWF, RICTOR, KMT2D, HOXB8, EP300, MTOR, ARHGAP4, DYRK1A, EIF4G1, IRS1, POLD1, DSTYK, GNAT1, ANKS1B, ARPC2, MYLIP, P2RX7, CNTF, AP1G2, RANBP3, HOXC4,
ENG, BMP10, ACAT2, SCARB1, EI24, ULK1, FOXG1, SLC4A7, CTBP2, HOXA13, KLRK1, ARHGEF6, KRT71, SORBS2, GINS1, PFN1, GSPT2, SUN1, NPHS1, PCYT1A, EPS8, SOX3, RERE, WDR1, UNC5C,
CITED1, CTDSP1, LMX1B, ACP5, RARB, OC90, CAB39, BCL2, TNFRSF10B, SPG7, FLOT2, APOC1, PCNX3, RNH1, FABP2, ANKRD16, BBS4, PGR, DOCK2, MAPK4, CYTH1, GAB2, PAX4, NEURL1, GNB4,
LIF, PITPNC1, DGKH, GFPT1, DMBX1, ITSN2, PRKCE, DDAH2, TBC1D31, SLC5A6, HCLS1, PSRC1, RAG1, NTHL1, FGFR4, CHEK1, ZFYVE28, GOT1, MICB, UGT1A8, PRKAR1A, NOTCH1, PTPN22, NOS3, HOXD10,
PINK1, RAB24, EPS15L1, LSM14B, MSN, ALK, LRRK1, PPARD, IL10, GRK2, TBP, IKZF1, KCNB1, DYNC2LI1, TOB2, RUNX1T1, ZHX1, PLEKHB1, BSG, GNAO1, IL2RA, STX7, ATP7A, STK33, TOPBP1,
IGFBP1, ASB9, AMBP, SIN3A, FBXW2, MSH2, SRP54, CDC73, RAB11A, NDNF, PPP1R3A, BRCA2, SLC12A3, FABP3, CDKN1A, CBX4, SIVA1, SRP14, LYPLA2, GRIN2C, MAPK1, CDKL4, PDCD10, KRT31, OVOL2,
BARHL2, P4HB, TNFRSF13C, MAP3K14, NEK3, ADRA1B, IHH, CCKBR, PTPN7, PLK4, FKBP4, CDX2, TNFSF10, NRP1, OXA1L, FBXW8, UBR5, NKX2-1, TBC1D10A, TLX2, THEM4, FABP5, ANAPC5, PPIA, NIM1K,
PRKCD, E2F6, PLCG2, PSKH2, GNAQ, GAK, BARX1, PEX3, UQCRC1, PXN, PELI1, THRSP, FABP9, UTS2R, NXF3, LDLRAP1, GAS6, JUND, DIRAS3, WWTR1, PLCB1, RTEL1, ITLN1, EIF3C, OSBPL8
